AHCTF1 (AT-hook containing transcription factor 1)
Homo sapiens, ChEA3 tissue library, colon

Content: genes co-expressed with the factor in samples of this tissue

Co-expressed genes (300):
TASOR2 NAA15 TOPBP1 DHX9 BCLAF1 ICE1 PDS5A PTPN11 CENPF NAA25 LRRC58 NUP153 TPR DDX21 WDR3 NOC3L ANAPC1 KIF14 HAUS6 KNL1 XPO5 XPO1 SRSF1 RANBP2 GMPS
TGS1 RBM12 SMARCAD1 EIF3A RBAK ZMYM1 ZNF770 WDR43 DIS3 TRIM37 PPAT IARS1 UHMK1 MATR3 IPO5 ZZZ3 EXO1 TRIM33 NUP98 XPO4 SF3B3 WDR75 SELENOI BLM CFAP97
ABCE1 CAPRIN1 NUP133 GPR180 TMPO INO80 NUP160 ZNF146 NUP205 FANCM LRPPRC TNPO1 ARHGAP11A BAZ1B SUPT16H GEMIN5 G2E3 POLR2B U2SURP FBXO45 INTS7 SOCS7 ASPM STIL ZNF670
TXLNG SMC3 POLR1B TMED8 TEX10 CKAP5 RRP1B CAND1 UTP20 RLIM MAK16 QSER1 NUP50 XRN2 SERBP1 WDR36 INTS2 HEATR1 RPRD1A IPO7 PCGF6 TAF5 MTREX MDN1 KIF11
DCLRE1A ZNF367 KIF24 SASS6 GTPBP4 KIF20B ZNF280C HNRNPU RIF1 CDC25A RPS6KB1 CPAP ANKRD61 GTF3C4 CENPE XRCC5 RRN3 UBA6 SMARCC1 NCAPD3 CDCA2 SET RFC1 RBM27 SLC25A32
USP1 RC3H2 NEDD1 DDX10 EDRF1 ALKBH8 PLK4 RFWD3 NFXL1 DNM1L POGK ESF1 DESI2 ARPP19 POLR1A SNRNP48 EIF2S1 NEMP1 CIP2A PAXIP1 MCTS2 ECT2 PUS7 CDK12 NCAPG
NKIRAS1 WDCP WDHD1 RAD18 CSPP1 TOMM70 TMX2P1 MCMBP ZNF286A UTP18 DNA2 CDC7 DTL ETF1 NSD1 KDM1A UTP25 WAPL CSNK2A1 OTUD4 TTF2 DCTN4 EPRS1 LMBR1 EXOC5
SBNO1 ERCC6L HBS1L RACGAP1 XPOT ZBTB41 DEPDC1 PLEKHA8 SACS SMC4 ATMIN UBFD1 CCSAP NCAPG2 CBFB SLF2 GTF2H3 RNMT RYK GINS1 RIOK1 KIF18A HNRNPR KRR1 MOB1B
MIS18BP1 EIF4B GNPDA2 CAMSAP1 DDX18 SLC39A6 TTC27 KIF23 TYW3 GTF3C3 TCF20 MAP3K7 MED13 NUCKS1 PRC1 TBC1D30 RFC3 TPP2 AP3M2 GTF2F2 MASTL NKRF TNPO3 NUP107 TICRR
BDP1 DLGAP5 VWA8 CCT6A TAF4B MCM10 UBE3A TCP1 SMG8 THAP12 URB1 CHML SMU1 ZMYM4 NUP58 RP11-598P20.3 KPNB1 CSE1L GAS2L3 DEPDC1B HECTD1 NAA50 ZNF24 DDX31 CHD1
CLPX CSNK2A2 SGO2 ZBTB39 CCT2 CHEK1 PAX9 PHKA1 TXNRD3 BUB1 CUL4A MTHFD2 CDC6 ORC1 CDC40 HACD3 HSPD1 ATP6V1E2 PRPF4 ASCC3 RAD23B UBE3C TLK2 THUMPD3 MSH2
AASDH BRCA2 PGAM5 MED13L SLBP NOP14 DBF4 PRKDC POLA1 YME1L1 CKAP2L ATAD1 EZH2 LARP4 PAPOLA CDK1 MTHFD1L ABCA11P ATP13A3 CNOT7 NIPA1 AQR MET OPA1 IPO9
